Factor: kle-2 (Condensin-2 complex subunit kle-2) (part 2 of 2)
Species: Caenorhabditis elegans
Database: GTRD 18.06
Method: at least one ChIP-seq meta-cluster of the factor in the promoter, -1000 to +100 bp from the transcription start site

Bound genes, continued:
F44E7.13, npp-6, jhdm-1, ZK994.t2, nola-3, tbc-1, 21ur-13227, T24D8.14, Y22D7AL.10, ucr-2.2, rab-18, mir-55, 21ur-10433, Y81G3A.1, arp-1, dpy-22, sec-3, unc-115, mrps-23, ddx-23, egl-4, F33A8.11, ccz-1, C35E7.4, cyn-3,
M18.6, idhg-1, swp-1, T22F3.2, T07F10.3, dot-1.1, iff-2, ndua-5, gcn-2, manf-1, Y53C10A.6, 21ur-6721, F43G6.16, Y119D3B.t1, mca-3, szy-20, gmpr-1, rbg-1, syp-2, lin-40, mcm-7, uncp-18, F54C9.17, pde-4, dlat-1,
F28F8.9, rpl-36, lmtr-3, rbc-1, btbd-10, 21ur-13458, F53H4.4, mir-4932, rpb-4, C06A1.4, F54C4.4, ric-19, F59G1.4, C39F7.7, atp-3, srh-16, K07C5.3, 21ur-3972, R05H5.3, 21ur-14806, rab-11.1, K04C2.8, egl-10, dpy-27, 21ur-12120,
aps-3, metr-1, 21ur-12960, W10C8.12, nmat-2, lpd-3, cdc-48.1, T22G5.3, peb-1, sas-6, gfl-1, W03C9.9, ndx-6, eat-6, cmk-1, gbas-1, cdk-7, F13H6.25, hda-6, set-26, C54H2.10, bop-1, pus-1, F52B5.9, atfs-1,
denn-4, pik-1, Y39B6A.43, 21ur-4312, 21ur-409, T10B5.4, linc-22, atf-8, pfs-2, T07H6.t2, gmeb-1, F13D11.13, dnj-12, Y24D9A.9, cbp-1, nspf-1, mir-4935, 21ur-7773, simr-1, wdfy-2, ptp-2, rgr-1, mom-1, nfx-1, C28G1.9,
mrps-21, sgt-1, Y55F3BR.1, akt-2, F56C3.t1, T24H10.4, utx-1, dpy-23, thum-1, par-2, B0393.12, Y50D4C.9, gpr-158, nurf-1, 21ur-1261, cyc-2.1, Y105C5A.1268, lin-4, K12G11.12, M79.14, pde-6, C15C8.11, ostb-1, mak-2, vdac-1,
mrpl-44, mrpl-1, jmjc-1, C24H12.4, R10E4.1, F02C12.3, sur-2, 21ur-2237, 21ur-944, pcn-1, rps-24, his-24, 21ur-10927, rps-18, F13E9.11, daf-19, 21ur-3285, ndua-2, T27E9.2, nduf-9, C25A11.2, 21ur-13616, fars-2, dna-2, irld-66,
unc-73, drap-1, hpo-8, R186.8, lem-4, T26G10.1, haps-1, Y59E9AL.36, dkc-1, C37H5.16, rheb-1, ubq-2, dock-11, fust-1, mrpl-36, mrpl-20, 21ur-4225, linc-8, C45G9.2, W04B5.3, nifk-1, C01B10.48, selt-1.1, H13N06.10, H35B03.2,
R05F9.9, arid-1, B0454.12, F38E11.10, abhd-11.2, R07H5.16, jtr-1, haf-3, F58A3.6, zen-4, 21ur-2953, ZK792.10, Y43F8C.t3, Y105C5A.1272, F02H6.4, Y53F4B.38, M04B2.4, eif-1, Y18D10A.3, ceh-38, rha-2, D2092.13, spds-1, F53H1.3, ifet-1,
F42C5.14, hmg-1.1, dnj-5, Y41C4A.9, air-1, cpt-2, T14B1.1, DL2.2, sor-3, pdi-6, Y57A10A.38, F40F11.3, eif-1.A, Y24D9A.7, D2024.15, ZK643.2, F54E7.10, dus-2, F56F3.10, gfi-3, rpl-18A, mrck-1, Y48G1C.8, B0454.16, ZK973.8,
F40F4.7, let-607, hrpr-1, uvs-1, gcc-1, K01A2.5, F56D12.10, F54B11.5, cdk-4, tost-1, F10E9.5, F53H4.6, dcn-1, ZC8.6, Y47G6A.3, Y39B6A.74, 21ur-15210, lido-7, cra-1, aly-2, R06C1.4, T14B4.3, spin-4, Y57E12AL.1, K07A3.4,
clec-126, T28F4.1, unc-76, 21ur-10101, 21ur-1908, hrpu-1, W05H12.1, Y48C3A.25, phb-1, R08D7.4, F54D5.22, Y69A2AR.1, dyn-1, pdi-3, C34C12.2, cids-2, mrpl-47, lit-1, F12F6.13, bra-1, T10E9.2, xbx-6, K02A4.11, plc-4, taf-10,
F54D5.18, gei-14, F56F11.1, 21ur-12794, ZC328.5, syp-3, F41H10.3, VF23B12L.1, F07A11.10, rnf-1, 21ur-2599, 21ur-13468, cpsf-1, hmg-12, col-8, C13G3.6, rps-9, fdx-2, zyg-9, mir-64, ast-1, bir-1, lin-46, K10C3.10, sucl-1,
srrt-1, 21ur-887, R02F2.4, F17C8.11, cct-5, fahd-1, gtbp-1, hinf-1, rbm-28, tmed-10, Y18H1A.16, scp-1, F29F11.21, B0041.8, F36H1.17, F57A8.1, plp-2, mir-5549, umps-1, stn-1, Y73B3A.4, emb-27, C38C6.9, Y17D7C.3, W06H8.10,
C02F5.10, C09H10.13, spas-1, sym-3, ero-1, gsa-1, ncbp-1, pdr-1, crt-1, acy-1, rbd-1, F52D10.7, W05B2.8, 21ur-13301, mir-4934, T10B5.13, coel-1, ZK20.8, C26E6.14, trap-4, K06A4.t1, erfa-3, F54D5.9, ret-1, act-4,
C10H11.12, R06C1.8, F35F11.4, thoc-3, enpl-1, lmp-1, ctns-1, F08F3.8, F43E2.1, set-17, WBGene00016041, csc-1, C14B1.2, cox-6A, npp-5, dscc-1, snu-13, mir-5595, gpr-2, F21C10.10, cdgs-1, linc-91, F09A5.11, txdc-9, sls-2.8,
C16C4.18, cap-1, F52D10.9, tag-266, nuaf-1, W03A5.2, cfim-2, Y41E3.459, lrpr-1, nra-2, nspg-8, mdt-19, tag-267, his-4, T04C10.7, rsp-8, anmt-1, C26F1.13, C09H10.5, mir-8209, mir-124, F11C7.9, 21ur-10581, chk-1, T19B4.8,
K08D10.13, C06A6.2, smc-6, Y37E3.22, arf-1, pir-2, calf-1, sluh-7, F57G8.13, wapl-1, unk-1, Y55F3BR.9, sftb-6, rpac-19, R13H8.4, Y71G12A.4, Y55D9A.2, rpl-22, Y15E3A.13, F13A7.14, R10E11.10, Y53G8AM.4, dvc-1, M117.3, dagl-2,
F19B2.12, sftd-3, pmp-3, ppm-1.A, vps-60, Y48G9A.18, mig-22, serp-1.1, pccb-1, gpr-1, Y48B6A.18, lsm-1, Y47G6A.14, 21ur-4621, acer-1, usp-39, wve-1, C02F5.12, unc-15, Y82E9BR.3, sec-24.1, F27C1.17, F54D5.5, rpl-17, sar-1,
F15G9.5, F20D1.3, B0334.12, W04A8.1, klp-7, mys-1, F55A11.13, lin-59, D2096.14, myrf-1, pix-1, T04D3.5, acdh-13, gldr-2, C26F1.3, B0035.19, spe-39, F45B8.9, ddp-1, W05H9.3, metl-2, F29C4.t1, Y104H12D.2, enu-3.3, rde-2,
ufd-2, C16A11.2, dpy-26, gon-4, swsn-7, K09A9.9, zyg-1, nrd-1, arle-14, rbm-7, F35G12.7, sod-2, abu-13, copz-1, spig-16, ZK899.t1, T03F7.14, Y47H9C.8, rnp-2, col-2, K10B3.5, K07C11.11, F30A10.16, F44E2.7, F53E10.6,
dnj-14, H28G03.9, F39B2.3, pak-2, dhhc-4, F13H6.27, mir-4936, clsp-1, F54D8.7, R07E5.7, kgb-1, ints-4, aps-1, sir-2.2, C13G3.8, rpl-12, rpn-3, best-8, vab-10, wdr-23, Y38F2AL.10, Y65B4BL.11, rcat-1, F09G2.2, ippk-1,
nosr-1, lin-66, Y75B8A.23, M117.12, dxbp-1, pafo-1, gei-8, R08C7.12, rpl-23, mans-3, scc-1, K10H10.14, T23F6.3, K08D12.3, 21ur-769, Y73F8A.1173, lrk-1, ddb-1, idhb-1, ril-1, hmg-6, mir-54, klp-18, DL2.1, asg-2,
fau-1, cyp-25A4, unc-60, W06B11.9, linc-78, Y59C2A.2, pqn-68, linc-82, rpa-2, mrg-1, dnj-11, htz-1, F09E5.10, 21ur-14027, pqn-21, C23H4.11, C37A5.7, fce-2, shc-1, nduv-2, atp-1, tofu-1, ekl-4, 21ur-14704, isy-1,
ect-2, vha-1, par-5, bet-2, mab-31, C26D10.4, rps-26, egl-30, 21ur-2095, rps-3A, Y66D12A.21, cyc-1, ZK1010.10, eef-1B.1, kle-2, unc-69, cct-7, C05D2.12, B0041.9, F41D9.t3, R151.11, F46B6.15, perm-3, 21ur-13751, Y39A1A.22,
Y49F6B.17, glb-33, srd-4, tpan-1, T22C1.11, rbg-2, inx-3, 21ur-1372, uba-5, ubc-7, pqbp-1.2, rpb-3, C14F5.10, nol-6, wdr-60, F28A12.5, brc-1, golg-5, C51F7.3, ZK637.6, prmt-9, Y73B6BL.31, F59C12.t3, F27D4.10, C24F3.2,
vha-14, F59G1.11, hira-1, Y71A12B.18, imb-2, sdz-1, eef-2, F16A11.13, imb-3, K02G10.14, Y41D4B.4, pqn-51, F53C11.5, npp-3, F52D10.12, Y37A1B.331, dmd-3, sec-61.G, ndk-1, C06A1.9, Y45G12B.2, B0205.9, F58F12.1, xnd-1, hrpf-2,
C18D11.3, W04B5.5, metl-1, crh-2, ubxn-6, hil-7, 21ur-6245, Y50D4A.4, lpd-6, T13C5.6, T07A9.12, slrp-1, 21ur-2674, taf-12, srr-10, cpn-3, F33C8.9, ppm-1.D, bra-2, mup-2, rtfo-1, F46F3.10, rcor-1, ZK20.9, T24D1.6,
nhr-142, 21ur-9066, spe-48, T24D8.11, mrpl-58, lig-1, 21ur-9313, C37C3.9, nobh-1, W09C5.12, linc-60, C06A5.3, 21ur-2427, ZK973.1, idha-1, rde-10, lsy-2, F11A10.9, sftb-1, sec-62, C02F4.11, cct-1, B0457.2, lsy-13, C28G1.t1,
W06B11.8, B0393.10, rps-12, rfp-1, pde-12, nduv-3, row-1, ttc-37, C26C6.14, hrpu-2, mihp-1, 21ur-1572, sars-2, Y38C1BA.1, R03G5.6, W02H5.11, eri-12, F49C12.9, calm-1, C28G1.2, R05G6.4, C05G5.7, cox-4, H27M09.6, ptrn-1,
marb-1, vps-33.1, sym-4, praf-3, T28B11.4, R03G8.4, tsp-21, R106.6, R07E4.5, gstk-1, B0412.6, C50B6.3, T09B4.21, Y54F10BM.13, unc-33, rgs-5, tre-1, F12F6.14, let-711, npp-15, ska-3, rpl-30, farl-11, eef-1G, unc-84,
F07E5.5, F52C12.2, rplp-2.1, isw-1, F38B7.15, npp-10, B0250.19, pbs-7, T10B11.6, polh-1, lgc-46, eif-3.H, sco-1, ZC443.8, thoc-7, Y41E3.1, maea-1, swd-2.2, eor-2, R160.11, mrpl-15, cyn-1, WBGene00195249, K02G10.9, R186.3,
tipn-1, mrpl-16, Y43B11AR.7, taf-6.1, ins-33, F59C6.15, arx-6, daf-18, his-62, M01H9.3, nol-58, Y57G11A.225, dnj-1, rpl-14, act-2, F53B3.5, spc-1, F57G12.1, nep-26, hlh-30, sri-5, F40F9.15, rnr-1, hsb-1, ech-4,
ubc-9, rab-3, Y55F3BL.6, T09A5.15, T19E7.26, T22D1.19, 21ur-941, K02B9.6, bli-6, W01D2.3, tctn-1, K07B1.7, spat-2, Y47H9C.14, hxk-2, tiar-1, hsp-1, mcm-2, mis-12, cnb-1, C26C6.12, F53B3.10, sdc-1, 21ur-8150, B0432.10,
nipi-3, his-61, wts-1, sru-41, pelo-1, rplp-0, ant-1.1, ttb-1, sip-1, fli-1, F29G9.10, F44E5.4, pifk-1B, ZC443.3, C26C6.13, mcm-3AP, cpr-9, sod-1, syf-3, H06I04.8, daf-10, rfl-1, pfn-2, Y54E5A.5, taf-11.3,
hmp-1, act-3, gex-3, Y54G2A.26, Y57G11C.3, rga-8, F09B12.5, C37A2.8, tsn-1, ZK265.10, Y37A1B.333, ran-1, C08F8.9, rpl-13, F48A11.4, C01G8.10, sdhd-1, C18A11.t2, WBGene00021803, F44E2.9, Y73B3A.23, cdc-7, cmtr-2, fbxl-2, Y67D2.t3,
ZK112.4, C52E4.8, B0412.7, spr-2, rab-5, apg-1, nfyc-1, sup-5, emb-1, ZK858.6, tag-342, capg-2, npp-12, bmy-1, F25H8.2, lmd-1, lias-1, vha-8, F36D1.12, ZK973.11, 21ur-138, 21ur-13033, ucr-2.1, nhr-48, exos-2,
21ur-13480, wago-4, ubxn-2, hsp-16.2, F26E4.16, F22D3.7, hpr-17, prx-19, col-71, H06I04.3, ciao-1, trm-1, exos-9, taf-4, atx-2, dohh-1, ckb-4, Y66D12A.7, pole-4, lev-9, 21ur-1867, F10E9.11, ntl-11, F22D3.4, T28D9.1,
pvf-1, git-1, Y38E10A.24, wip-1, M03F4.12, ima-1, Y87G2A.18, rpt-2, 21ur-14559, H05C05.2, F29A7.6, czw-1, prp-40, R53.4, top-2, chd-7, D1007.22, npp-14, abtm-1, snf-6, drr-2, Y41E3.460, fld-1, lec-2, F53H1.4,
Y59A8B.37, Y57E12AL.6, T06D8.9, atg-16.2, K01G5.10, Y41C4A.11, T02E1.2, spk-1, C07E3.9, F46F2.12, rec-1, mboa-6, lin-7, rps-25, ints-5, B0034.8, F38A5.2, T24B8.3, ubxn-1, mir-354, eel-1, 21ur-11836, 21ur-10890, R05G6.5, dlst-1,
clec-87, cwc-15, Y92C3A.t3, 21ur-12756, tdpt-1, Y54G9A.7, mir-241, ints-1, mif-4, col-38, Y71H2AM.t1, pbrm-1, Y45F10D.7, sel-9, C30H6.9, ndua-8, Y111B2A.25, tmem-107, Y111B2A.12, nsun-5, T10E9.8, rpn-11, Y38E10A.22, hmg-11, flcn-1,
pid-3, pqn-59, immt-1, F45E4.6, mir-56, kcc-2, C18B12.4, rpn-9, tag-340, rpl-10L, F44E5.5, algn-5, sec-61.B, pph-4.1, nse-4, mrpl-49, fan-1, srpr-2.2, B0523.6, rack-1, hcf-1, F28H1.1, atg-16.1, smc-4, F47G4.9,
21ur-13837, Y59C2A.3, spsb-1, hst-6, scpl-3, mfsd-13.1, M01E5.4, CC8.2, C01B10.9, hil-4, VF15C11L.1, Y75B8A.31, timm-23, lin-35, Y111B2A.34, sri-60, ncbp-2, C06G1.t1, lipt-1, flap-1, aka-1, R01H2.8, 21ur-7749, Y77E11A.7, C07A12.19,
bath-42, Y54E5A.2, Y48G9A.17, lin-36, Y34D9A.8, 21ur-5528, arx-2, C16C10.4, gut-2, tcer-1, ile-2, aco-2, mdl-1, cept-2, T19A6.1, eif-3.C, B0365.10, T23F11.9, his-60, 21ur-8660, nduf-7, lis-1, R07E5.17, F07H5.5, C37H5.5,
rpn-5, F25D7.6, ile-1, lep-2, nasp-2, gap-3, rps-5, K07C10.2, C08E8.12, epc-1, dpm-3, trap-1, 21ur-6499, R04F11.5, pole-1, agl-1, ruvb-2, trap-2, Y55F3BR.15, ZK899.10, atad-3, C36B1.16, W06H8.17, F32D8.13, Y17G7B.25,
prp-18, C26B2.7, elks-1, wee-1.3, K10D2.5, rpn-2, C06A6.14, Y119D3B.10, F25D1.11, fbxb-58, C56E6.14, Y106G6H.16, ints-11, 21ur-11966, san-1, rncs-1, lec-1, Y39B6A.71, ZK154.5, set-21, ucr-1, sel-10, panl-3, C29E4.15, ZK593.13,
T28F4.7, npp-23, C02F4.10, unc-59, T24A11.8, acs-19, mrps-28, snr-6, pab-2, sdc-2, F55A11.4, mrpl-35, Y105E8A.20, Y106G6D.5, clec-104, ubql-1, usp-14, bltp-3B, znf-782, app-1, nfi-1, F57F5.t1, mekk-3, rpl-35, gcy-35,
C02B4.t2, F13G3.6, mut-7, F11H8.6, F08B6.6, attf-2, pals-22, spt-4, misc-1, Y76B12C.6, 21ur-14519, tbc-11, 21ur-3824, F32D8.5, algn-10, K08F11.7, rif-1.1, F31E3.10, C16H3.6, luc-7L3, E01G4.7, rpl-6, C01B10.49, dao-5, emc-6,
mrps-17, gid-1, mrpl-45, acl-1, C25D7.18, C18E9.5, T20B12.12, smo-1, T26E3.4, K07C5.11, C50B8.7, ubc-6, ddx-15, C16A3.11, sdha-1, F43C11.14, riok-1, R04D3.t3, C10C6.8, pinn-1, let-504, hach-1, Y67H2A.10, Y82E9BR.27, ndc-80,
sdn-1, nrde-4, elb-1, eif-3.I, R10F2.4, mir-87, ima-3, Y37A1B.330, cas-1, cdc-14, C36B7.6, T13H2.9, F46H5.2, rrf-3, C34B4.2, 21ur-5389, F40F11.6, klc-1, rft-2, 21ur-11631, sqd-1, ccf-1, F07A11.15, ftt-2, Y53F4B.11,
pas-4, sls-2.1, F59D12.9, F09C8.2, Y39G10AR.9, psf-1, ech-5, K04D7.17, F54E7.11, hsp-60, F59C6.19, fbxa-76, rpsa-1, Y57G11C.1135, C24G6.8, dnj-13, swsn-1, alh-6, snx-13, W06H8.12, C16H3.t1, F47B8.3, vha-13, pbs-3, pdhk-2,
eef-1A.1, Y48G8AL.18, F26F4.14, B0546.4, C10F3.15, Y39E4B.6, mob-3, Y71A12B.22, C30C11.14, uev-1, unc-61, T01B4.5, coh-3, his-32, smg-1, W04C9.2, rnf-121, F13G11.145, Y44A6C.4, F37A4.2, AH10.2, T07D3.12, kbp-5, sld-2, gmn-1,
F57C7.8, allo-1, eor-1, Y39B6A.3, R13A5.16, F47G6.t1, F13G3.10, cit-1.1, mxl-2, 21ur-5975, F44E7.17, C47D12.2, gas-1, mir-52, mlcd-1, F17C8.10, itsn-1, rcq-5, Y37A1B.336, 21ur-15257, ZK1005.2, Y39G8B.2, suds-3, tbck-1, tap-1,
hsp-3, fkh-7, K02B9.9, paa-1, lem-3, F32E10.10, ppm-1.H, Y67A10A.14, eif-3.J, glo-4, kbp-4, spdl-1, F11C1.7, vab-1, rpl-21, C35B8.6, pfd-3, sys-1, ZC13.1, fbxc-19, fubl-1, npp-19, 21ur-11261, cav-2, Y43F8B.20,
R10E11.9, snr-4, dnj-29, pola-1, kin-29, tim-1, cebp-1, R09A8.6, T04C4.3, cts-1, ccdc-47, tiar-2, pabp-2, 21ur-15099, F13D12.11, saeg-1, Y55F3BR.14, hsp-4, 21ur-1053, rde-4, Y69A2AR.39, teg-1, 21ur-4977, T02C12.6, lin-49,
T24B8.12, F32H2.10, try-5, uba-2, rpl-28, lgg-3, pqn-87, figl-1, Y67H2A.2, 21ur-6369, Y75B8A.62, rib-1, K02F3.2, cwf-19L1, cit-1.2, W02D7.6, wdr-48, C53A5.18, metl-6, K07C5.13, C34G6.12, Y119D3B.12, F10E9.4, 21ur-8595, hcp-2,
larp-1, F44E5.14, F53A3.5, nhr-47, mrpl-37, ZK1240.1, pfd-6, atg-18, Y49E10.16, ragc-1, emb-5, sls-2.4, mir-61, pqbp-1.1, C33G3.12, lin-54, Y38F2AR.16, B0350.84, hsr-9, nap-1, C55A6.1, Y17G7B.18, frg-1, Y111B2A.33, F57A8.9,
tag-280, pfd-5, sre-23, mys-4, K02F2.11, ZK418.5, 21ur-2264, mdt-6, hpo-9, R04A9.t1, mig-38, mgrn-1, rpl-8, W01G7.4, unc-45, rme-8, skpt-1, rpl-18, K02A4.3, rps-7, pars-2, Y71F9AL.9, piit-1, R04E5.9, vps-32.1,
F10C2.12, vars-1, ssb-1, ears-2, snx-1, pro-3, mre-11, malt-1, Y22D7AL.19, Y65B4BR.10, wdr-46, C47E8.4, pcmd-1, eat-16, C27F2.10, pash-1, lsm-7, cox-6B, rib-2, mcm-10, lin-15B, F37A4.1, F33H2.2, C34D10.3, ints-2,
nssp-12, tub-2, clpp-1, usip-1, Y73B6BL.29, jmjd-4, C16C2.7, Y54G11A.2, Y87G2A.1, azin-1, ZK899.9, pgal-1, tfg-1, pph-4.2, F01G4.6, ift-43, cyb-3, acl-8, swt-4, nhl-2, Y97E10B.12, F14B6.t2, T04F8.2, C08B11.13, mir-66,
let-70, F17C11.15, F54D5.21, C34E10.10, Y49E10.36, 21ur-6496, phm-2, C15C8.4, mir-1831, T15B7.15, Y62E10A.20, 21ur-15354, epg-6, Y69A2AR.18, sna-2, T04D3.t4, Y54E10A.10, orc-1, C43G2.26, ska-1, F26D11.16, mtq-2, T19C3.11, W04C9.6, mir-229,
R12C12.8, mtcu-2, pck-2, atp-2, Y34B4A.2, hpo-18, sup-17, 21ur-10250, let-630, 21ur-2255, cmt-1, romo-1, csa-1, F39B2.14, Y37E3.21, C26E6.16, R06B10.8, 21ur-2361, ins-39, mccc-1, C37A5.12, smr-1, cgh-1, xrep-4, F44E7.4,
21ur-8481, F19C6.9, lem-2, F54C9.12, vig-1, sls-2.2, him-17, rpn-7, pri-2, cct-2, T22F3.t2, dhs-1, kbp-3, B0495.9, 21ur-10800, his-31, mafr-1, W06H8.6, drh-1, madf-2, his-67, 21ur-7887, Y41C4A.23, F19B10.1, Y38F2AL.12,
bath-36, F37D6.10, Y95B8A.6, 21ur-173, spot-1, ndub-3, set-25, gei-6, chmp-7, tag-322, ccdc-12, atm-1, mrpl-12, Y39A3CL.11, M70.5, rpl-34, unc-116, xbp-1, pdp-1, Y37E11AM.2, hcp-6, npp-1, unc-43, pch-2, rps-17,
ZK688.5, lin-53, W03C9.5, F48E8.8, hmg-20, Y39A1A.28, nbet-1, C18B12.9, T06E6.1, rpl-27A, tbc-3, trr-1, Y47D3A.1, fipr-29, copb-2, C45B11.9, alg-2, F10D7.5, nucb-1, F09E5.9, F54E4.3, rpl-10a, gpc-2, K08A8.4, ify-1,
zfp-3, rps-19, fbxc-23, R13G10.5, usp-33
